microRNA set: NONHSAG037599
Species: Homo sapiens
Database: miEAA, NPInter mature

microRNAs (19):
- hsa-miR-106a-3p
- hsa-miR-106b-3p
- hsa-miR-154-3p
- hsa-miR-184
- hsa-miR-20b-3p
- hsa-miR-22-3p
- hsa-miR-299-3p
- hsa-miR-320b
- hsa-miR-320c
- hsa-miR-320d
- hsa-miR-323a-3p
- hsa-miR-4429
- hsa-miR-487a-3p
- hsa-miR-488-3p
- hsa-miR-519d-3p
- hsa-miR-526b-3p
- hsa-miR-532-3p
- hsa-miR-665
- hsa-miR-93-3p
